Organism: Homo sapiens
Source: Enrichr library Reactome 2022
Set type: genes taking part in a curated pathway
Resource: https://reactome.org/download-data

Genes (17):
FGF1, FGF10, FGF13, FGF16, FGF17, FGF18, FGF20, FGF22, FGF23, FGF3, FGF4, FGF5, FGF6, FGF7, FGF8, FGF9, FGFR2

Set: Activated Point Mutants Of FGFR2 R-HSA-2033519
